# positive regulation of protein transport

Organism: Macaca mulatta
Source: Gene Ontology annotations
Aspect: biological process
Evidence codes: IEA electronic annotation

Any process that activates or increases the frequency, rate or extent of the directed movement of a protein into, out of or within a cell, or between cells, by means of some agent such as a transporter or pore.

Genes annotated directly (1):
- TNF (tumor necrosis factor): involved in, IEA

Further genes annotated to more specific terms (144):
A0A5F7ZAL9, AACS, ABCG1, ACSL3, ADAM9, ADCY8, AKAP5, AKT1, ALDOA, ANG, ANKRD1, APBB3, APOE, ARF6, ATP13A2, ATP2C1, B3GAT3, BAG3, BCAP31, BLK, C1QTNF3, C2CD2L, CACNA2D1, CAMK1, CAPN10,
CD2AP, CD33, CDH1, CEP131, CEP290, CHP2, CLN3, CNST, DMAP1, DNM1L, drb1, ECT2, EDEM1, EDEM2, EMD, EP300, EXPH5, F2RL1, FFAR1, FGB, FGG, FLNA, FRMD4A, GAS6, GCG,
GCK, GHRL, GLUD1, GOLPH3, GOLPH3L, GPER1, HCLS1, HDAC3, HYAL2, ICE1, IER3IP1, IGF1, IL1A, INS, IPO5, IRS2, ISL1, JUP, KIF20B, LEP, LOC114676216, LOC694289, LRRC8A, MAVS, MCU,
MLLT6, MLXIPL, MYH10, MYO18A, NEUROD1, NLGN2, NNAT, NR1H4, OAZ1, OAZ2, OAZ3, OR51E2, PCM1, PCNT, PDCD10, PDX1, PGRMC1, PIK3R1, PIK3R2, PLA2G6, PLK3, POFUT4, PPIA, PPP3CB, PRKCD,
PRKD1, PRP4K, PRR5L, PTPN22, PTPN23, RAC1, RACK1, RAPGEF3, RAPGEF4, RBM22, RBP4, RFX6, RIPOR1, RPH3AL, RXRA, SFN, SIRT6, SLC2A2, SOX4, TARDBP, TCF7L2, TGFB1, TGFB2, TGFB3, TLR2,
TLR4, TM7SF3, TMED10, TMEM181, TMEM97, TPR, TREM2, TRIM28, TRPM5, TSG101, TSPAN6, UBR5, VPS28, WLS, XPO4, YWHAE, ZC3H12A, ZFAND1, ZPR1

Identifier: GO:0051222
Synonyms: up regulation of protein transport; up-regulation of protein transport; upregulation of protein transport
Parent terms: is a positive regulation of transport; is a regulation of protein transport; is a positive regulation of protein localization; is a positive regulation of establishment of protein localization
Regulates: positively regulates protein transport
Child terms with annotated genes: positive regulation of Golgi to plasma membrane protein transport (5); positive regulation of protein secretion (77); positive regulation of intracellular protein transport (54); positive regulation of lipoprotein transport (4); positive regulation of retrograde protein transport, ER to cytosol (3); positive regulation of ubiquitin-dependent endocytosis (2)
